Organism: Homo sapiens
Source: Enrichr library Jensen DISEASES
Set type: genes associated with a disease
Resource: http://diseases.jensenlab.org/

Genes (24):
CD4, CD40LG, CD79A, CES1, CES2, EEF1B2, EGFLAM, ERMN, GSAP, IL10, IL4, ITFG1, MDH1, MED28, MT-ATP6, MT-CO1, MT-ND1, PNRC1, PTF1A, STYX, THBS3, TSPAN3, TXNRD3, UBR5

Gene set: Echinococcosis
